# Srebf2

Organism: Mus musculus
Source: miEAA, TransmiR Transcription factors precursor

microRNAs (3):
- mmu-mir-182
- mmu-mir-183
- mmu-mir-96
